Organism: Homo sapiens
Source: Harmonizome dataset DISEASES Text-mining Gene-Disease Association Evidence Scores
Set type: disease
Association: gene-disease associations from automated text-mining of biomedical literature
Measurement: association by text-mining

Genes (43):
- MIR217 (microRNA 217)
- MUC1 (mucin 1, cell surface associated)
- FSCN3 (fascin actin-bundling protein 3)
- SSPN (sarcospan)
- FSCN2 (fascin actin-bundling protein 2, retinal)
- MUC5B (mucin 5B, oligomeric mucus/gel-forming)
- MUC6 (mucin 6, oligomeric mucus/gel-forming (gene/pseudogene))
- FSCN1 (fascin actin-bundling protein 1)
- PIGR (polymeric immunoglobulin receptor)
- NAA10 (N-alpha-acetyltransferase 10, NatA catalytic subunit)
- MUC2 (mucin 2, oligomeric mucus/gel-forming)
- CDX2 (caudal type homeobox 2)
- RNASE1 (ribonuclease A family member 1, pancreatic)
- S100A6 (S100 calcium binding protein A6)
- CTTN (cortactin)
- S100P (S100 calcium binding protein P)
- MIR221 (microRNA 221)
- TP53 (tumor protein p53)
- KRT7 (keratin 7)
- NRAS (NRAS proto-oncogene, GTPase)
- RNASE2 (ribonuclease A family member 2)
- MUC4 (mucin 4, cell surface associated)
- VHL (von Hippel-Lindau tumor suppressor)
- S100A4 (S100 calcium binding protein A4)
- KRAS (KRas proto-oncogene, GTPase)
- MSLN (mesothelin)
- HRAS (HRas proto-oncogene, GTPase)
- XAGE1B (X antigen family member 1B)
- KIT (KIT proto-oncogene, receptor tyrosine kinase)
- FGD1 (FYVE, RhoGEF and PH domain containing 1)
- MIB1 (MIB E3 ubiquitin protein ligase 1)
- SOX2 (SRY-box transcription factor 2)
- MNX1 (motor neuron and pancreas homeobox 1)
- GNAS (GNAS complex locus)
- RNASEH2A (ribonuclease H2 subunit A)
- MGP (matrix Gla protein)
- PDGFRA (platelet derived growth factor receptor alpha)
- ZNF135 (zinc finger protein 135)
- AMH (anti-Mullerian hormone)
- CDKN1B (cyclin dependent kinase inhibitor 1B)
- BAX (BCL2 associated X, apoptosis regulator)
- CCND1 (cyclin D1)
- F2 (coagulation factor II, thrombin)

Set: ampulla of vater adenocarcinoma
An ampulla of Vater carcinoma that derives_from epithelial cells of glandular origin. (Human Disease Ontology, DOID_3502)
